Gene set: Atrioventricular septal defect
Species: Homo sapiens
Database: Enrichr library Rare Diseases AutoRIF Gene Lists
Set type: genes associated with a disease
Resource: https://amp.pharm.mssm.edu/geneshot/

Genes (160):
NOTCH1, HRAS, MTRR, C3, ARC, NIPBL, KY, CLTCL1, SOX7, SRGAP3, VCAN, LRRN1, MOK, MID1, FMO5, ATRX, MYH6, PTPRJ, CNTN4, STS, MKS1, FOXF2, ITPR1, CDK2, CDK4,
PAH, GLI3, SRC, NR2F2, ZNF74, CBS, BBS2, ACE, ARSA, EGF, GTF2IRD1, LCN2, FOXF1, POLE, IDE, ABO, ACP6, SNN, CEP152, COMT, TIMP4, GJA5, IRF8, SOS1, ACD,
NEXMIF, BMPR1A, NODAL, IL1B, CHRD, KMT2D, REN, TRIO, BAX, TNF, RUNX1, TBX20, EVC, PUF60, SRI, DHCR7, NKX2-5, FOXP1, NFATC1, LAT, TBX5, GDF1, LZTR1, GAN, TTPA,
CFC1, NOTCH2, POMC, BAD, UFD1, MTHFR, GLI2, NR1D2, IFT140, PVR, SLC19A1, ERAS, NOS3, CHD7, SCRIB, CRELD1, MAL, RYR1, MED15, RHO, BCR, CHIA, MTR, FLNA, APCS,
FABP3, EHMT1, GPC3, SHH, SHF, RAF1, KCNJ6, CHD1L, DNAH11, BCL9, ELN, NSD1, BMP4, ATP2B2, HP, DOLK, GLI1, GATA6, CHL1, PRKAB2, ZFPM2, PTER, AUTS2, RAN, ATE1,
ZIC3, SH3BGR, MSC, BOLL, FKBP6, ADAM17, PDXK, CPE, MSN, JAG1, GATA4, MARS1, CRKL, ISL1, PTS, CHUK, GNB1L, MCC, IL10, RFC1, HEY2, BCOR, SNAI1, STAR, TBX1,
NMS, IL12RB2, SCD, TF, COIL, ANG, CAD, PTPN11, SRCAP, MDM4
